GATA4 (GATA binding protein 4)
Homo sapiens, ChEA3, ARCHS4 co-expression library

Content: the 300 genes whose expression follows the factor's most closely across public RNA-seq samples

Co-expressed genes (300):
MYL7, GATA6, TBX20, POPDC2, MYBPC3, FHOD3, MYH6, GATA5, NKX2-5, HSPB7, TNNT2, GPRASP1, INHA, MYL4, PKP2, STX3, MMP15, PLN, MYOCD, HCN4, NEBL, AMHR2, CMAHP, ACKR5, MYOZ2,
WT1, SMYD1, NPPB, LAPTM4B, REEP6, MYL3, TNNI3, TECRL, GJA3, SPG7, FILIP1, SCN5A, SERPINA5, POPDC1, SYNPO2L, MATR3, UNC45B, RHOBTB3, ALPK2, TRPC5OS, NPY6RP, EMC10, RTL9, PRSS35, INHBB,
PLAC1, RYR2, LRRC10, CSRP3, OBSL1, MYOM1, CGNL1, LDB3, SLC27A6, SORBS2, CLEC4M, CCKBR, VTN, LGR4, PALM2AKAP2, COL18A1, SMAD6, FABP3, ACTN2, BAMBI, ASGR2, DOK4, CASQ2, F2, MYH7,
AMBP, HRC, LRRN4, TNNC1, RBM24, RNF215, KIF26B, ANKRD1, PLEKHA7, CITED1, CTNNA3, NKX2-6, GPC3, XIRP1, TSPAN9, BMP2, CCDC141, TBX5, PDHA1, SIPA1L2, PLA2G12B, NPPA, RASL12, FRAS1, PPP1R12B,
ALPK3, APOA1, CTSV, RBPMS2, SLC2A3, ARHGAP42, SMLR1, P3H2, FGF17, AFP, NUDT4, CYP26A1, SOX17, CDH2, MYZAP, PDLIM5, IDH1, TCEA3, SMARCA1, APOA2, SLC39A14, TF, ADPRHL1, PTGR1, CER1,
PRDX4, B4GALNT3, DUSP9, MST1, NR1H4, FGFR4, RAB17, SERPINF2, HGD, ROR2, SNTA1, QPRT, GSC, FZD5, FGG, ARSL, HAND2, SLCO2A1, FGB, AHSG, HPX, SMPX, MAGEB3, FHL2, C5,
SPHKAP, CST9L, GJB1, SERPIND1, CPN1, SLC8A1, LAMA2, TM4SF5, COL4A5, TRABD2B, HNF4A, FGA, MLIP, ASGR1, AGT, FBN2, RBP4, JPH2, SLC25A4, PROS1, MDK, PITX2, SLC4A3, SLC5A9, UNC93A,
PRKAB2, MYO18B, LAMB1, TNNI3K, TPM1, MGST2, MAGEB17, HPN, MST1P2, MCC, HMGCS2, PAH, PROC, ITIH2, SLC43A1, AGL, SOAT2, FGL1, PTPN21, NID1, MAFF, ELOVL2, FOXA3, SEMA4G, RBM20,
ITGB1BP2, GATM, MYH7B, NECTIN2, RBBP7, AHCY, COL4A6, NRK, PCYT2, MYL9, IGF2, EPPIN-WFDC6, APOM, ZNF571, LRIG3, CKMT2, ATP2A2, APOC4-APOC2, LAMB2, GSTA1, NODAL, CNN1, GOT1, PRDX1, ABCG8,
TMEM37, ACAA2, CACNA1C, STYXL2, PRSS44P, YIF1A, USP13, CHPF, WNT6, BMP5, FREM1, PPARGC1A, SH3GL1P1, SH3BGR, PRSS42P, ETNK2, DNASE1L3, LAMA1, NID2, TRIM50, MGARP, GPRC5C, FBXL7, CFI, ORM2,
MTND5P3, COL27A1, CORIN, MATN3, CRLS1, RGN, GLTPD2, MYLK3, CHRM2, GPC6, CYP2J2, APOB, TEAD3, SERINC5, ATP7B, HAS2, SERPINA7, ALB, EBP, SLC38A3, PKDCC, ADCY6, LIFR, DAG1, UNC5B,
DMD, PRDX6, TNNI1, MYRF, BCAR1, MYL2, ACSM4, UQCRC1, ITIH3, CAMSAP3, CSDC2, APOH, APOC1, CAMK2D, SPINK1, ADCY5, LEFTY2, INSL3, FERMT2, TRIM55, PDLIM1, COCH, HAND1, PWWP3B, WDR72
